Organism: Homo sapiens
Source: Enrichr library Rummagene transcription factors
Set type: gene sets mined from supplementary tables of open-access papers
Resource: https://rummagene.com/

Genes (24):
- ZPBP (zona pellucida binding protein)
- ZNHIT1 (zinc finger HIT-type containing 1)
- ZNF879 (zinc finger protein 879)
- ZP3 (zona pellucida glycoprotein 3)
- ZNFX1 (zinc finger NFX1-type containing 1)
- ZNHIT3 (zinc finger HIT-type containing 3)
- ZNRF4 (zinc and ring finger 4)
- ZRANB1 (zinc finger RANBP2-type containing 1)
- ZNF880 (zinc finger protein 880)
- ZP2 (zona pellucida glycoprotein 2)
- ZRSR2 (zinc finger CCCH-type, RNA binding motif and serine/arginine rich 2)
- ZPBP2 (zona pellucida binding protein 2)
- ZNRF3 (zinc and ring finger 3)
- ZNHIT2 (zinc finger HIT-type containing 2)
- POLR1H (RNA polymerase I subunit H)
- ZNRF2 (zinc and ring finger 2)
- ZRSR2P1 (ZRSR2 pseudogene 1)
- ZSCAN10 (zinc finger and SCAN domain containing 10)
- ZRANB2 (zinc finger RANBP2-type containing 2)
- ZRANB3 (zinc finger RANBP2-type containing 3)
- ZNRF1 (zinc and ring finger 1)
- ZP1 (zona pellucida glycoprotein 1)
- ZPLD1 (zona pellucida like domain containing 1)
- ZNHIT6 (zinc finger HIT-type containing 6)

Set: PMC10247733-41408 2023 863 MOESM2 ESM.pdf-581-ZNF878 ZNF878
Study: PMC10247733
